Organism: Homo sapiens
Source: Enrichr library CellMarker Augmented 2021
Set type: marker genes of a cell type
Resource: http://biocc.hrbmu.edu.cn/CellMarker/

Genes (102):
ADGRE3 AIF1 ALOX5AP ANPEP AOAH APOBR AQP9 ARHGAP25 ARHGAP9 BIN2 C1orf162 C3AR1 C5AR1 CCR1 CCR2 CCR5 CD244 CD300A CD300LB CD300LF CD53 CEACAM3 CEACAM4 CLEC10A CLEC12A
CLEC7A CR1 CSF2RB CSF3R CTSS CXCR1 CYBB CYTH4 DOK2 DPEP2 EVI2B FCER1G FCGR2A FCGR2B FCGR2C FCGR3A FCGR3B FCN1 FGL2 FGR FPR1 FPR2 GAPT GIMAP4 HCK
HCLS1 HK3 IGSF6 IL18RAP ITGAM ITGAX ITGB2 JAML LAPTM5 LCP2 LILRA1 LILRA5 LILRA6 LILRB2 LILRB3 LRRC25 LSP1 LST1 LYZ MNDA MPEG1 MS4A6A MYO1F NCF1 NCF1B
NCF1C NCF2 NCF4 NFAM1 P2RY13 PLEK PTPRC RGS18 RNASE6 S100A12 SASH3 SELPLG SIGLEC5 SIGLEC7 SIGLEC9 SIRPB1 SIRPB2 SLA SPI1 TAGAP TIPE2 TLR1 TLR8 TNFRSF1B TREM1
TYROBP VNN2

Gene list: Neutrophil:Pluripotent Stem Cell
